# protein-cysteine methyltransferase activity

Organism: Mus musculus
Source: Gene Ontology annotations
Aspect: molecular function
Evidence codes: IDA direct assay; IEA electronic annotation; ISO sequence orthology; ISS sequence or structural similarity

Catalysis of the reaction: L-cysteinyl-[protein] + S-adenosyl-L-methionine = H+ + S-adenosyl-L-homocysteine + S-methyl-L-cysteinyl-[protein].

Genes annotated directly (2):
- Dnmt3a (DNA methyltransferase 3A): enables, IDA PMID:21481189; IEA
- Kmt2a (lysine (K)-specific methyltransferase 2A): enables, ISS; IEA; ISO

Identifier: GO:0106363
Synonyms: protein cysteine methylase activity; protein cysteine methyltransferase activity
Parent terms: is a S-methyltransferase activity; is a protein methyltransferase activity; is a S-adenosylmethionine-dependent methyltransferase activity
